Organism: Homo sapiens
Source: Probes & Drugs

Targets (4):
- HSP82: biochemical pActivity 4.39
- HSP90AA1 (heat shock protein 90 alpha family class A member 1): biochemical pActivity 4.39
- ERBB2 (erb-b2 receptor tyrosine kinase 2): biochemical pActivity 4.92
- HSP90AB1 (heat shock protein 90 alpha family class B member 1): biochemical pActivity 4.92

Compound: PD008013
